Organism: Nakaseomyces glabratus CBS 138
Source: Gene Ontology annotations
Aspect: molecular function
Evidence codes: IEA electronic annotation

Genes annotated directly (1):
- CAGL0L07678g: enables, IEA

GO term: rRNA (adenine-N6,N6-)-dimethyltransferase activity
Catalysis of the dimethylation of two adjacent adenine residues in a rRNA, using S-adenosyl-L-methionine as a methyl donor.
Identifier: GO:0000179
Synonyms: 18S rRNA dimethylase activity; dimethyladenosine transferase activity; S-adenosylmethionine-6-N', N'-adenosyl(rRNA) dimethyltransferase activity
Parent terms: is a N-methyltransferase activity; is a rRNA (adenine) methyltransferase activity
